# Fibroblasts, NA

Organism: Homo sapiens
Source: singleCellBase
Tissue: NA

Markers, PMID 31348891 (38):
- CYGB (cytoglobin)
- OMG (oligodendrocyte myelin glycoprotein)
- CHL1-AS2 (CHL1 antisense RNA 2)
- SPOCK1 (SPARC (osteonectin), cwcv and kazal like domains proteoglycan 1)
- PAMR1 (peptidase domain containing associated with muscle regeneration 1)
- CCL7 (C-C motif chemokine ligand 7)
- HAPLN1 (hyaluronan and proteoglycan link protein 1)
- MMP2 (matrix metallopeptidase 2)
- MFAP4 (microfibril associated protein 4)
- GPC6 (glypican 6)
- ACSS3 (acyl-CoA synthetase short chain family member 3)
- BMPER (BMP binding endothelial regulator)
- COL3A1 (collagen type III alpha 1 chain)
- FBLN1 (fibulin 1)
- SYNDIG1 (synapse differentiation inducing 1)
- RP11-514D23.3
- CLMP (CXADR like cell adhesion molecule)
- CCDC80 (coiled-coil domain containing 80)
- DPT (dermatopontin)
- ELANE (elastase, neutrophil expressed)
- PRR16 (proline rich 16)
- EMID1 (EMI domain containing 1)
- TMEM119 (transmembrane protein 119)
- VCAN (versican)
- CTSK (cathepsin K)
- EPIST (esophagus epithelial intergenic associated transcript)
- HSD11B1 (hydroxysteroid 11-beta dehydrogenase 1)
- TCF21 (transcription factor 21)
- PIEZO2 (piezo type mechanosensitive ion channel component 2)
- CP (ceruloplasmin)
- STMN2 (stathmin 2)
- GSTM5 (glutathione S-transferase mu 5)
- SCARA5 (scavenger receptor class A member 5)
- PTGFR (prostaglandin F receptor)
- COL6A2 (collagen type VI alpha 2 chain)
- LINC01082 (long independently transcribed non-coding RNA 1082)
- RP11-7O14.1
- SFTA1P (surfactant associated 1, lncRNA)

Markers, PMID 31348891 (44):
- F3 (coagulation factor III, tissue factor)
- COL6A2 (collagen type VI alpha 2 chain)
- C1R (complement C1r)
- TNC (tenascin C)
- DMKN (dermokine)
- TMEM176B (transmembrane protein 176B)
- MFAP4 (microfibril associated protein 4)
- CHI3L1 (chitinase 3 like 1)
- TPM2 (tropomyosin 2)
- COL1A1 (collagen type I alpha 1 chain)
- TSPAN4 (tetraspanin 4)
- HSD11B1 (hydroxysteroid 11-beta dehydrogenase 1)
- PLAT (plasminogen activator, tissue type)
- C1S (complement C1s)
- LUM (lumican)
- IFITM3 (interferon induced transmembrane protein 3)
- SERPING1 (serpin family G member 1)
- RBP1 (retinol binding protein 1)
- COL1A2 (collagen type I alpha 2 chain)
- TNFAIP6 (TNF alpha induced protein 6)
- PLAU (plasminogen activator, urokinase)
- LY6E (lymphocyte antigen 6 family member E)
- MFGE8 (milk fat globule EGF and factor V/VIII domain containing)
- PXDN (peroxidasin)
- SOD3 (superoxide dismutase 3)
- PROCR (protein C receptor)
- TIMP1 (TIMP metallopeptidase inhibitor 1)
- RARRES2 (retinoic acid receptor responder 2)
- COL6A1 (collagen type VI alpha 1 chain)
- CTSK (cathepsin K)
- FBLN1 (fibulin 1)
- PDPN (podoplanin)
- LGALS1 (galectin 1)
- SPARC (secreted protein acidic and cysteine rich)
- CCL2 (C-C motif chemokine ligand 2)
- MMP1 (matrix metallopeptidase 1)
- AGT (angiotensinogen)
- MMP3 (matrix metallopeptidase 3)
- IGFBP7 (insulin like growth factor binding protein 7)
- COL3A1 (collagen type III alpha 1 chain)
- DCN (decorin)
- CALD1 (caldesmon 1)
- MMP2 (matrix metallopeptidase 2)
- NNMT (nicotinamide N-methyltransferase)

Subtypes: Inflammatory fibroblasts
Papers: Intra-and Inter-cellular Rewiring of Human Colon during Uicerative Colitis
